cytoplasmic microtubule organization (GO:0031122)
Caenorhabditis elegans, WormEnrichr library GO Biological Process AutoRIF Predicted zscore

Set type: genes predicted for the term from their co-expression with genes already linked to it

Genes (200):
ulp-2, tim-1, dog-1, C50F2.2, spd-5, drp-1, Y56A3A.16, D1044.6, lin-36, smgl-2, set-9, par-3, cbd-1, C32D5.10, W04A8.6, attf-3, top-2, klp-18, htp-3, imb-2, hrde-1, rsa-2, sin-3, prg-1, trr-1,
crml-1, wdr-5.3, wago-1, npp-3, F33E11.3, him-17, K12D12.5, mes-4, fcd-2, snrp-200, aspm-1, Y48G1C.8, npp-14, memi-2, tbcd-1, ect-2, cpb-3, rga-3, hrpk-2, B0511.12, smc-3, glp-1, mre-11, ints-2, drsh-1,
pid-5, mcm-10, npp-10, rrf-3, T16G12.6, morc-1, C08F8.3, ppm-1.D, prp-8, rme-2, plk-1, gex-3, unc-71, pig-1, Y53F4B.9, orc-1, egg-6, par-4, npp-21, smc-4, mcm-7, cip-2A, let-711, lin-5, ced-3,
efl-1, Y24F12A.1, cku-70, hcp-2, F54E12.2, met-2, gon-4, rif-1.1, scc-2, btf-1, ubq-1, ztf-20, nop-1, sinh-1, cyk-4, nos-1, duo-3, hsr-9, ythc-2, H04D03.2, citk-2, rcor-1, C49F5.6, gldr-2, snpc-4,
K11H3.4, hcp-4, rmh-1, smc-6, H05L14.2, nefr-1, sumv-1, bltp-2, spd-2, ani-1, let-99, arid-1, chs-1, trcs-2, kin-4, hcp-6, F26G1.1, mrp-4, emb-5, msh-6, sftb-1, bmk-1, icp-1, uba-2, sep-1,
duo-1, nmy-2, ifet-1, sqv-5, rict-1, unc-40, Y77E11A.7, C28A5.1, mcm-2, lotr-1, ubr-5, pold-1, him-1, hpo-40, orc-4, brf-1, R119.1, F25G6.9, isw-1, mut-7, wrn-1, polq-1, xpf-1, apc-1, athp-2,
npp-8, zyg-9, C50B6.3, gsox-1, hira-1, Y57A10A.31, memi-1, lin-13, rpn-2, mcd-1, imb-3, mel-28, nasp-2, ergo-1, klp-19, pqn-59, apc-17, srgp-1, ama-1, ints-7, usp-48, ntl-2.2, rod-1, scc-3, scc-1,
rtel-1, phf-10, mbtr-1, dna-2, clk-2, apr-1, wee-1.3, npp-15, zyg-12, gld-3, pole-1, herd-1, nemp-1, hcp-1, dnsn-1, mcm-4, sas-1, mip-2, npp-6, spt-16, atm-1, athp-1, cye-1, T07C4.3, lex-1
